negative regulation of meiotic cell cycle (GO:0051447)
Homo sapiens, miEAA, GO Annotations indirect mature

microRNAs (37):
hsa-let-7b-5p, hsa-miR-4678, hsa-miR-218-1-3p, hsa-miR-4659b-3p, hsa-miR-152-5p, hsa-miR-200c-3p, hsa-miR-182-3p, hsa-miR-3148, hsa-miR-449b-3p, hsa-miR-202-3p, hsa-let-7e-5p, hsa-let-7a-5p, hsa-miR-129-5p, hsa-miR-101-3p, hsa-let-7d-5p, hsa-miR-4458, hsa-miR-26b-5p, hsa-miR-193b-3p, hsa-miR-203a-3p, hsa-miR-597-3p, hsa-miR-659-3p, hsa-miR-192-3p, hsa-let-7c-5p, hsa-miR-548e-5p, hsa-let-7g-5p,
hsa-miR-4500, hsa-miR-4495, hsa-miR-146a-5p, hsa-miR-5002-5p, hsa-let-7i-5p, hsa-miR-98-5p, hsa-let-7f-5p, hsa-miR-940, hsa-miR-5680, hsa-miR-4776-3p, hsa-miR-22-5p, hsa-miR-4659a-3p
